Organism: Homo sapiens
Source: Human Phenotype Ontology gene annotations

Genes with this phenotype in their diseases (4):
- CACNA1S (calcium voltage-gated channel subunit alpha1 S): Malignant hyperthermia of anesthesia (ORPHA:423, frequent)
- CPT2 (carnitine palmitoyltransferase 2): Carnitine palmitoyl transferase II deficiency, myopathic form (ORPHA:228302, occasional); Carnitine palmitoyl transferase II deficiency, severe infantile form (ORPHA:228305, frequent)
- RYR1 (ryanodine receptor 1): Malignant hyperthermia of anesthesia (ORPHA:423, frequent)
- TFG (trafficking from ER to golgi regulator): Hereditary motor and sensory neuropathy, Okinawa type (ORPHA:90117, very frequent)

Phenotype: Intermittent painful muscle spasms
History of repeated intermittent involuntary muscle contractions that were painful.
Identifier: HP:0011964
Parent terms: is a Muscle spasm
